# C1RL-AS1

Organism: Homo sapiens
Source: Enrichr library lncHUB lncRNA Co-Expression
Set type: genes whose expression correlates most with the named gene across public RNA-seq samples
Resource: https://amp.pharm.mssm.edu/lnchub/

Genes (100):
PDZK1, SLC5A10, TMEM106A, FBXO16, SLC6A13, COL23A1, SLC17A1, SLC17A4, SEMA5B, ENPP3, ACSM5, POFUT4, ACSM2B, SLC3A1, TMEM176A, BIVM-ERCC5, SLC37A4, PBLD, NR1H4, UBA5, SLC17A3, TRIM10, KRABD3, DMGDH, BIVM,
ENPEP, SLC6A3, VCAM1, CYP4V2, ACSM2A, CNDP2, SLC22A2, ALPK2, TRABD2B, ZNF395, CEP43, CLTRN, TFEC, SMPDL3A, RBP5, CYB5A, KHK, CMBL, HSD3B7, GLYAT, DAB2, CRYZ, CYP2J2, CDK18, CFLAR,
TLR3, CLK4, TMEM176B, ACMSD, ANXA4, SLC23A3, TMEM37, SH3BP2, EHHADH, PLIN2, PTH2R, ACAA2, PLEKHA1, TNIP1, BHMT2, SEPSECS, GSAP, CCDC198, KANSL1L, HNF1A, GALNT14, PHKA2, SLC5A9, CLEC18B, TRIM38,
SHMT1, SLC28A1, INSR, NAT8, NPHP3-ACAD11, MLYCD, ABCC6, ASPA, SEC14L6, SLC47A1, BKGD, FBXO17, EGLN3, SLCO4C1, COXFA4L2, SLC22A11, ANGPTL4, CLEC18C, GAL3ST1, SLC22A5, CLEC18A, AGBL3, AGXT2, TMEM140, ACAD11
